epithelium
Homo sapiens, Harmonizome dataset Phosphosite Textmining Biological Term Annotations

A membranous cellular tissue that covers a free surface or lines a tube or cavity of an animal body and serves especially to enclose and protect the other parts of the body, to produce secretions and excretions, and to function in assimilation. (BRENDA Tissue and Enzyme Source Ontology, BTO_0000416)

Set type: biological term
Association: protein-biological term associations by occurrence of biological term in abstracts of publications describing phosphosite on protein
Measurement: association by text-mining

Genes (83):
- RB1 (RB transcriptional corepressor 1)
- AR (androgen receptor)
- MAPK3 (mitogen-activated protein kinase 3)
- NFKBIA (NFKB inhibitor alpha)
- RPS6KA1 (ribosomal protein S6 kinase A1)
- PXN (paxillin)
- PRLR (prolactin receptor)
- STAT1 (signal transducer and activator of transcription 1)
- MAP2K1 (mitogen-activated protein kinase kinase 1)
- PARD3 (par-3 family cell polarity regulator)
- MITF (melanocyte inducing transcription factor)
- CDX2 (caudal type homeobox 2)
- PRKG2 (protein kinase cGMP-dependent 2)
- MAPK14 (mitogen-activated protein kinase 14)
- NPHP1 (nephrocystin 1)
- PIGR (polymeric immunoglobulin receptor)
- STXBP2 (syntaxin binding protein 2)
- ACACA (acetyl-CoA carboxylase alpha)
- AKT1S1 (AKT1 substrate 1)
- SNAI1 (snail family transcriptional repressor 1)
- CEBPB (CCAAT enhancer binding protein beta)
- CHEK2 (checkpoint kinase 2)
- DPYSL2 (dihydropyrimidinase like 2)
- STAT5A (signal transducer and activator of transcription 5A)
- PTPRE (protein tyrosine phosphatase receptor type E)
- KRT8 (keratin 8)
- DYNLL1 (dynein light chain LC8-type 1)
- ATF4 (activating transcription factor 4)
- PEA15 (proliferation and apoptosis adaptor protein 15)
- EGFR (epidermal growth factor receptor)
- ATM (ATM serine/threonine kinase)
- STAT3 (signal transducer and activator of transcription 3)
- MYC (MYC proto-oncogene, bHLH transcription factor)
- MTOR (mechanistic target of rapamycin kinase)
- PTK6 (protein tyrosine kinase 6)
- RPE65 (retinoid isomerohydrolase RPE65)
- KRT18 (keratin 18)
- GSK3A (glycogen synthase kinase 3 alpha)
- BAD (BCL2 associated agonist of cell death)
- SRC (SRC proto-oncogene, non-receptor tyrosine kinase)
- PRKAA1 (protein kinase AMP-activated catalytic subunit alpha 1)
- PRKAA2 (protein kinase AMP-activated catalytic subunit alpha 2)
- HSF1 (heat shock transcription factor 1)
- PTK2 (protein tyrosine kinase 2)
- TP53 (tumor protein p53)
- GSK3B (glycogen synthase kinase 3 beta)
- CLDN7 (claudin 7)
- NKX2-1 (NK2 homeobox 1)
- MIP (major intrinsic protein of lens fiber)
- AKT1 (AKT serine/threonine kinase 1)
- OCLN (occludin)
- CFL1 (cofilin 1)
- CDCP1 (CUB domain containing protein 1)
- SHC1 (SHC adaptor protein 1)
- TP63 (tumor protein p63)
- HAVCR2 (hepatitis A virus cellular receptor 2)
- ERBB2 (erb-b2 receptor tyrosine kinase 2)
- FGFR2 (fibroblast growth factor receptor 2)
- KCNE3 (potassium voltage-gated channel subfamily E regulatory subunit 3)
- ESR1 (estrogen receptor 1)
- EIF4EBP1 (eukaryotic translation initiation factor 4E binding protein 1)
- FGF10 (fibroblast growth factor 10)
- BEST1 (bestrophin 1)
- FES (FES proto-oncogene, tyrosine kinase)
- RAF1 (Raf-1 proto-oncogene, serine/threonine kinase)
- RPS6 (ribosomal protein S6)
- CTNNB1 (catenin beta 1)
- MET (MET proto-oncogene, receptor tyrosine kinase)
- TGFBR1 (transforming growth factor beta receptor 1)
- KRT17 (keratin 17)
- NOS2 (nitric oxide synthase 2)
- CD44 (CD44 molecule (IN blood group))
- MYH9 (myosin heavy chain 9)
- MAPK1 (mitogen-activated protein kinase 1)
- MAP2K4 (mitogen-activated protein kinase kinase 4)
- RPS6KB1 (ribosomal protein S6 kinase B1)
- FOXO1 (forkhead box O1)
- MDM2 (MDM2 proto-oncogene)
- MARCKS (myristoylated alanine rich protein kinase C substrate)
- GRK5 (G protein-coupled receptor kinase 5)
- NME1 (NME/NM23 nucleoside diphosphate kinase 1)
- GJA1 (gap junction protein alpha 1)
- RELA (RELA proto-oncogene, NF-kB subunit)
